primary autosomal recessive microcephaly 22
Rattus norvegicus, Rat Genome Database disease ontology annotations

A primary autosomal recessive microcephaly that has material basis in homozygous or compound heterozygous mutation in the NCAPD3 gene on chromosome 11q25.

Identifier: DOID:0051033
Synonyms: MCPH22
Parent terms: is a autosomal recessive primary microcephaly
Evidence codes: ISO sequence orthology

Genes annotated directly (1):
- Ncapd3 (non-SMC condensin II complex, subunit D3): ISO from OMIM; ISO from ClinVar PMID:25741868
